# phospholipase C activity

Organism: Homo sapiens
Source: Harmonizome dataset GO Molecular Function Annotations 2023
Set type: molecular function
Association: gene-molecular function associations from curated gene annotations
Measurement: association by literature curation

Catalysis of the reaction: a phospholipid + H2O = 1,2-diacylglycerol + a phosphatidate. (Gene Ontology, GO_0004629)

Genes (24):
PLCH2, F2RL2, CASR, PDIA3, PLCG1, CHRM3, CCR5, PLCE1, PLCB4, PLCB1, PLCH1, BDKRB2, CCL5, PLCG2, PLCL1, CCR1, EDNRA, PLCB3, PLCZ1, PLCB2, PLCD1, CHRM1, CHRM5, NOTUM

Link: http://amigo.geneontology.org/amigo/term/GO:0004629
